microRNA set: Ccpg1
Species: Mus musculus
Database: miEAA, miRTarBase mature

microRNAs (30):
mmu-miR-1187, mmu-miR-1198-5p, mmu-miR-1b-5p, mmu-miR-297a-5p, mmu-miR-297b-3p, mmu-miR-297b-5p, mmu-miR-297c-5p, mmu-miR-329-3p, mmu-miR-362-3p, mmu-miR-466a-3p, mmu-miR-466a-5p, mmu-miR-466b-3p, mmu-miR-466c-3p, mmu-miR-466d-3p, mmu-miR-466d-5p, mmu-miR-466e-3p, mmu-miR-466e-5p, mmu-miR-466f-3p, mmu-miR-466i-3p, mmu-miR-466i-5p, mmu-miR-466k, mmu-miR-466l-5p, mmu-miR-466m-3p, mmu-miR-466n-3p, mmu-miR-466o-3p,
mmu-miR-466p-3p, mmu-miR-466p-5p, mmu-miR-467g, mmu-miR-511-3p, mmu-miR-669m-3p
